Organism: Homo sapiens
Source: Enrichr library Rare Diseases AutoRIF ARCHS4 Predictions
Set type: genes associated with a disease
Resource: https://amp.pharm.mssm.edu/geneshot/

Genes (200):
MAPKAPK2, TSPAN33, FUCA1, ABCD1, NR1H3, RAB7B, LILRB5, USP12, ABTB2, LILRB4, TNFAIP8, IER3, GM2A, DUSP5, TRAF1, TNIP1, SPSB1, SLAMF7, ACP5, AMPD3, CD83, CD40, LHFPL2, NFKB2, KCNN4,
ELF4, BATF, CMKLR1, LACTB, TICAM1, PIK3AP1, CLCF1, CTSH, PARP12, TNFRSF1B, GRINA, RNF19B, RAB35, ARID5A, BCL3, CD14, TNIP3, NINJ1, NIPAL4, RNASE1, CCR1, CREG1, ZNFX1, CCRL2, ARHGAP31,
EMILIN2, SPHK1, CTSD, TNFSF9, METRNL, MAN2B1, TNFRSF14, SLC2A6, PLEKHM2, CCL3L3, ELL, NUCB1, NFKB1, TYMP, SOCS3, TNF, CXCL3, MMP19, STAB1, TOM1, RELB, DHX58, ARHGEF11, SIGLEC9, NPL,
CTSL, TRIM25, TAP1, GBP1, C3AR1, MMP9, SQOR, TNFAIP2, PFKFB3, VSIG4, CEBPB, STX11, C1QC, SIRPA, PLEKHO1, EHBP1L1, SRC, PLEKHO2, CD68, SLC15A3, LILRB1, IRF7, IL27, FTL, DRAM1,
CTSB, STAT5A, CSF1R, CTSZ, LILRB2, ADORA2A, MX1, CD4, INSIG1, PIM3, LITAF, IRF5, NEURL3, FOLR2, SLC43A3, ZNF710, APOL3, GPR132, ADPRH, IL1B, IL10, OAS2, PILRA, TLR2, TRIP10,
SIGLEC1, GPR84, SOD2, CD80, EHD1, MYO9B, ICAM1, SBNO2, GRAMD1A, CCR5, EPOP, ACP2, OASL, HELZ2, HCK, STK40, MGAT1, OGFR, IFI35, CMPK2, FLVCR2, ZC3H12A, IFIT2, FCER1G, C1QA,
PLAUR, NFKBIE, GRN, KMO, ACSL1, LAMP1, IL1RN, IL10RA, PIK3R5, RAPGEF1, OSCAR, LGALS9, CAPG, IFI30, GBP2, FCGRT, DOT1L, PSAP, MSC, FPR3, ARHGEF2, CCL3, ACOD1, IRAK2, RSAD2,
IFIH1, CHMP4B, CD274, IL15RA, MOB3C, WI2-1896O14.1, CD163, SOCS1, IFIT3, LAPTM5, UNC93B1, EPSTI1, MAP2K3, SLAMF1, LGMN, PLA2G7, B4GALT5, COXFA4L3, CH507-9B2.1, IFNGR2, SLC43A2, PML, PTPN1, LAP3, RIPK1

Set: Inclusion body myositis
